# amyloid-beta metabolic process

Organism: Rattus norvegicus
Source: Gene Ontology annotations
Aspect: biological process
Evidence codes: IBA biological aspect of ancestor; IEA electronic annotation; IMP mutant phenotype; ISO sequence orthology; ISS sequence or structural similarity

The chemical reactions and pathways involving amyloid-beta, a glycoprotein associated with Alzheimer's disease, and its precursor, amyloid precursor protein (APP).

Genes annotated directly (8):
- Ace (angiotensin I converting enzyme): involved in, ISO
- Apeh (acylaminoacyl-peptide hydrolase): involved in, ISO
- Bace1 (beta-secretase 1): acts upstream of or within, ISS; ISO | involved in, IMP PMID:10531052; ISS; IBA; IEA; 1 more
- Bace2 (beta-secretase 2): involved in, IBA
- Ide (insulin degrading enzyme): involved in, IMP PMID:15749695; IMP PMID:18411275; ISS; IBA; 2 more
- Mgat3 (beta-1,4-mannosyl-glycoprotein 4-beta-N-acetylglucosaminyltransferase): acts upstream of or within, ISS; ISO
- Mme (membrane metallo-endopeptidase): acts upstream of or within, ISO | involved in, ISS; IEA
- Nat8b (N-acetyltransferase 8B): involved in, ISO

Genes annotated directly: acts upstream of or within, ISO (6):
Abcc1, Becn1, Ncstn, Psen1, Psen2, Unc13a

Further genes annotated to more specific terms (14):
Abca7, Adam10, Aph1a, Aph1b, Apoa1, Ca14, Cd36, Cd36l1, Ldlr, LOC134486712, Lrp1, Lrp4, Psenen, Trem2

Identifier: GO:0050435
Synonyms: amyloid-beta metabolism; beta-amyloid metabolic process; beta-amyloid metabolism
Parent terms: is a metabolic process
Child terms with annotated genes: amyloid-beta formation (11); amyloid-beta clearance by cellular catabolic process (10)
